Gene list: nr3c2
Organism: Homo sapiens
Source: Harmonizome dataset GeneRIF Biological Term Annotations
Set type: biological term
Association: gene-biological term associations from literature-supported statements describing functions of genes
Measurement: association by literature curation
nuclear receptor subfamily 3, group C, member 2. This gene encodes the mineralocorticoid receptor, which mediates aldosterone actions on salt and water balance within restricted target cells. The protein functions as a ligand-dependent transcription factor that binds to mineralocorticoid response elements in order to transactivate target genes. Mutations in this gene cause autosomal dominant pseudohypoaldosteronism type I, a disorder characterized by urinary salt wasting. Defects in this gene are also associated with early onset hypertension with severe exacerbation in pregnancy. Alternative splicing results in multiple transcript variants. [provided by RefSeq, Oct 2009] (NCBI Entrez Gene Database, 4306)

Genes (4):
NR3C2, MIR135A1, MIR124-1, NR3C1
